Organism: Danio rerio
Source: Gene Ontology annotations
Aspect: biological process
Evidence codes: IBA biological aspect of ancestor

Genes annotated directly (1):
- mpv17l (MPV17 mitochondrial membrane protein like): involved in, IBA

GO term: negative regulation of mitochondrial outer membrane permeabilization involved in apoptotic signaling pathway
Any process that stops, prevents or reduces the frequency, rate or extent of mitochondrial outer membrane permeabilization involved in apoptotic signaling pathway.
Identifier: GO:1901029
Synonyms: down regulation of mitochondrial outer membrane permeabilization; down regulation of MOMP; down-regulation of mitochondrial outer membrane permeabilization; down-regulation of MOMP; downregulation of mitochondrial outer membrane permeabilization; downregulation of MOMP
Parent terms: is a negative regulation of organelle organization; is a negative regulation of mitochondrial membrane permeability; is a regulation of mitochondrial outer membrane permeabilization involved in apoptotic signaling pathway; is a negative regulation of apoptotic signaling pathway
Regulates: negatively regulates mitochondrial outer membrane permeabilization
